Relations of Homo sapiens RYR1 in MSigDB transcription factor motif sets, through Pathway Commons

RYR1 has its expression controlled by MAFG; MAZ; NFE2L1; NKX2-1; REPIN1; RORA; SP1; TCF3; TFCP2.